# DNA modification pathway

Organism: Rattus norvegicus
Source: Rat Genome Database Pathway Ontology annotations
Evidence codes: ISO sequence orthology

DNA modification is a component of the chromatin modification pathway. At least four DNA modification types are known. The modifications are recognized by specific readers and removed by eraser enzymes.

Genes annotated directly (28):
- Cxxc1 (CXXC finger protein 1): ISO PMID:23697932
- Dnmt1 (DNA methyltransferase 1): ISO PMID:22770212; ISO PMID:24825349
- Dnmt3a (DNA methyltransferase 3 alpha): ISO PMID:22770212; ISO PMID:24825349
- Dnmt3b (DNA methyltransferase 3 beta): ISO PMID:22770212; ISO PMID:24825349
- Ebf1 (EBF transcription factor 1): ISO PMID:24825349
- Kdm2a (lysine demethylase 2A): ISO PMID:23697932
- Kdm2b (lysine demethylase 2B): ISO PMID:23697932
- Kmt2a (lysine methyltransferase 2A): ISO PMID:23697932
- Kmt2c (lysine methyltransferase 2C): ISO PMID:23697932
- Mbd1 (methyl-CpG binding domain protein 1): ISO PMID:23324617
- Mbd2 (methyl-CpG binding domain protein 2): ISO PMID:23324617
- Mbd4 (methyl-CpG binding domain 4 DNA glycosylase): ISO PMID:23324617
- Mecp2 (methyl CpG binding protein 2): ISO PMID:23324617
- Nanog (Nanog homeobox): ISO PMID:24825349
- Ogt (O-linked N-acetylglucosamine (GlcNAc) transferase): ISO PMID:24825349
- Pparg (peroxisome proliferator-activated receptor gamma): ISO PMID:24825349
- Prdm14 (PR/SET domain 14): ISO PMID:24825349
- Sin3a (SIN3 transcription regulator family member A): ISO PMID:24825349
- Spi1 (Spi-1 proto-oncogene): ISO PMID:24825349
- Tet1 (tet methylcytosine dioxygenase 1): ISO PMID:22770212; ISO PMID:24825349
- Tet2 (tet methylcytosine dioxygenase 2): ISO PMID:22770212; ISO PMID:24825349
- Tet3 (tet methylcytosine dioxygenase 3): ISO PMID:22770212; ISO PMID:23697932; ISO PMID:24825349
- Uhrf1 (ubiquitin-like with PHD and ring finger domains 1): ISO PMID:23324617
- Uhrf2 (ubiquitin like with PHD and ring finger domains 2): ISO PMID:23324617
- Zbtb33 (zinc finger and BTB domain containing 33): ISO PMID:23324617
- Zbtb38 (zinc finger and BTB domain containing 38): ISO PMID:23324617
- Zbtb4 (zinc finger and BTB domain containing 4): ISO PMID:23324617
- Zfp57 (zinc finger protein 57): ISO PMID:23324617

Identifier: PW:0001340
Parent terms: is a chromatin modification pathway; part of S-adenosylmethionine homeostasis pathway
Child terms with annotated genes: altered DNA modification pathway (1)
